# GO0004714 transmembrane receptor protein tyrosine kinase activity

Organism: Rattus norvegicus
Source: miEAA, miRWalk GO mature

microRNAs (3):
rno-miR-133b-3p, rno-miR-320-3p, rno-miR-378a-3p
